PRPSAP2 (Homo sapiens): relations recorded in MSigDB transcription factor motif sets

PRPSAP2 has its expression controlled by SP1; YY1.